# PMC5095680 F4

Organism: Homo sapiens
Source: Enrichr library PFOCR Pathways 2023
Set type: genes read from a pathway figure of a published paper
Resource: https://pfocr.wikipathways.org/

Genes (9):
- RELA (RELA proto-oncogene, NF-kB subunit)
- REL (REL proto-oncogene, NF-kB subunit)
- ADAMTS5 (ADAM metallopeptidase with thrombospondin type 1 motif 5)
- ZFP91 (ZFP91 zinc finger protein, atypical E3 ubiquitin ligase)
- IL1B (interleukin 1 beta)
- IL6 (interleukin 6)
- ADAMTS4 (ADAM metallopeptidase with thrombospondin type 1 motif 4)
- NFKB2 (nuclear factor kappa B subunit 2)
- RELB (RELB proto-oncogene, NF-kB subunit)

Study: PMC5095680
